Compound: COPANLISIB
Species: Homo sapiens
Database: Probes & Drugs

Targets (8):
- PIK3CG (phosphatidylinositol-4,5-bisphosphate 3-kinase catalytic subunit gamma): inhibitor; biochemical pActivity 8.78
- PIK3CA (phosphatidylinositol-4,5-bisphosphate 3-kinase catalytic subunit alpha): inhibitor; biochemical pActivity 9.3; drug target
- PIK3R1 (phosphoinositide-3-kinase regulatory subunit 1): biochemical pActivity 8.34
- PIK3CD (phosphatidylinositol-4,5-bisphosphate 3-kinase catalytic subunit delta): inhibitor; biochemical pActivity 8.48
- PIK3CB (phosphatidylinositol-4,5-bisphosphate 3-kinase catalytic subunit beta): inhibitor; biochemical pActivity 8.43
- CHRM2 (cholinergic receptor muscarinic 2): biochemical pActivity 5.25
- MTOR (mechanistic target of rapamycin kinase): biochemical pActivity 7.35
- RAB27A (RAB27A, member RAS oncogene family): biochemical pActivity 5.35
